Curated Gene Ontology annotations of one organism
Evidence codes: IDA direct assay

cell surface pattern recognition receptor signaling pathway (biological process, GO:0002752)
- Q8MU95 (Beta-1,3-glucan-binding protein): involved in, IDA PMID:12770576; involved in, IDA PMID:15084591; involved in, IDA PMID:23237493

lipopolysaccharide-mediated signaling pathway (biological process, GO:0031663)
- Q8MU95: involved in, IDA PMID:15084591

regulation of innate immune response (biological process, GO:0045088)
- Q8MU95: involved in, IDA PMID:12770576

extracellular region (cellular component, GO:0005576)
- Q8MU95: located in, IDA PMID:12770576

(1->3)-beta-D-glucan binding (molecular function, GO:0001872)
- Q8MU95: enables, IDA PMID:12770576; enables, IDA PMID:15084591; enables, IDA PMID:21697086

lipopolysaccharide binding (molecular function, GO:0001530)
- Q8MU95: enables, IDA PMID:15084591

lipopolysaccharide immune receptor activity (molecular function, GO:0001875)
- Q8MU95: enables, IDA PMID:15084591

lipoteichoic acid binding (molecular function, GO:0070891)
- Q8MU95: enables, IDA PMID:15084591

pattern recognition receptor activity (molecular function, GO:0038187)
- Q8MU95: enables, IDA PMID:12770576

polysaccharide immune receptor activity (molecular function, GO:0001873)
- Q8MU95: enables, IDA PMID:15084591; enables, IDA PMID:23237493

Organism: Plodia interpunctella
